muscle cell fate determination (GO:0007521)
Mus musculus, miEAA, GO Annotations indirect mature

microRNAs (16):
- mmu-miR-26a-5p
- mmu-miR-5101
- mmu-miR-20a-5p
- mmu-miR-1192
- mmu-miR-223-3p
- mmu-miR-466l-3p
- mmu-miR-20b-5p
- mmu-miR-686
- mmu-miR-327
- mmu-miR-106a-5p
- mmu-miR-17-5p
- mmu-miR-24-3p
- mmu-miR-93-5p
- mmu-miR-27b-3p
- mmu-miR-495-3p
- mmu-miR-106b-5p
